Organism: Dictyostelium discoideum
Source: Gene Ontology annotations
Aspect: cellular component
Evidence codes: IBA biological aspect of ancestor; IEA electronic annotation

Genes annotated directly (3):
- DDB_G0281859 (hypothetical protein): part of, IEA; IBA
- DDB_G0283001 (hypothetical protein): part of, IEA
- bloc1s1 (GCN5-like 1 domain-containing protein): part of, IEA; IBA

Genes annotated directly: part of, IBA (4):
DDB_G0292106, DDB_G0290921, bloc1s2, DDB_G0280403

GO term: BLOC-1 complex
A protein complex required for the biogenesis of specialized organelles of the endosomal-lysosomal system, such as melanosomes and platelet dense granules. Many of the protein subunits are conserved between mouse and human; the mouse complex contains the Pallidin, Muted, Cappuccino, Dysbindin, Snapin, BLOS1, BLOS2, AND BLOS3 proteins.
Identifier: GO:0031083
Parent terms: is a BLOC complex
